GO term: response to monosaccharide
Species: Mus musculus
Database: Gene Ontology annotations
Description: Any process that results in a change in state or activity of a cell or an organism (in terms of movement, secretion, enzyme production, gene expression, etc.) as a result of a monosaccharide stimulus.
Identifier: GO:0034284
Synonyms: response to monosaccharide stimulus
Parent terms: is a response to carbohydrate
Child terms with annotated genes: response to hexose (174); response to L-ascorbic acid (5); cellular response to monosaccharide stimulus (104); response to glyceraldehyde (1)
Aspect: biological process
Evidence codes: IEA electronic annotation; ISO sequence orthology

Genes annotated directly (2):
- Hmgcs2 (3-hydroxy-3-methylglutaryl-Coenzyme A synthase 2): involved in, IEA
- Plcb1 (phospholipase C, beta 1): involved in, ISO; IEA

Further genes annotated to more specific terms (179):
Adipoq, Sidt2, Rmi1, Syt13, Prkaca, Fshb, Eif2b5, Hid1, Cat, Lin28a, Nr0b2, Vcam1, Igf1r, Nppa, Cyba, Apoc3, Lep, Cartpt, Prkaa1, Smad3, Glp1r, Zbed3, Rack1, Ptprn2, Pfkfb1,
Mir369, Arv1, Apoa2, Gclc, Ep300, Trh, Syt4, Nnat, Slc30a8, Pck2, Fam3c, Mlxipl, Foxo3, Gckr, Acvr1c, Kcnj11, Slc26a6, Tcf7l2, Kat5, Glul, Fam3a, Slc12a7, Nptx1, Ang2, Ccdc186,
Unc13b, Xbp1, Gpam, Eif2b2, Txnip, Jmjd8, Fshr, Sgcb, Eif2b3, Mir320, Rab11fip5, Camp, Selenos, Sesn2, Slc12a6, Grk2, Lcn2, Usf2, Sarm1, Ca1, Eif2b4, Gper1, Prlh, Ptprn, Mir200a,
Gipr, Thbs1, Aacs, Sox4, Gip, Star, Pfkfb2, Ccl2, Itga2, Gck, Gpr82, Pik3ca, Foxa2, Tra2b, Pfkl, Mir410, Aqp4, Gata4, Ncf2, Ghrhr, Ncf1, Oprk1, Hnf1b, Kcnb1, Mir532,
Vamp2, Tcam1, Rptor, Usf1, Ppara, Casr, Sin3a, Col6a2, Srf, Cpe, Mir27a, Gys2, Igf1, Mir379, Slc39a14, Pax2, Slc29a1, Ucp2, Sod2, Mir130a, Rab34, Ager, Raf1, Fkbp1b, Rasal2,
Ern1, Rbm4, Pdx1, Gpx1, Hnf1a, Adcy8, Ucn3, Trem2, Prkaa2, Gjd3, Endog, Elavl1, Acvr2b, Cga, Ildr2, Ctsl, Pck1, Cyp7a1, Hnf4a, Jagn1, Egr1, Guca2b, Eif2b1, Serpinf1, Casp3,
Rab11fip2, Slc2a5, Hmga1, Srebf1, Gstp1, Tgfb1, Irs2, Casp6, Mir192, Gpld1, Ins1, Mafa, Gas6, Smad4, Selenot, Smad2, Ogt, Zbtb20, Mir337, Ppp3ca, Neurod1, Gclm, Khk, Icam1, Ppard,
Col1a1, Rab11b, Adipor2, Angpt2
